Organism: Gallus gallus
Source: miEAA, miRBase Seed family mature

microRNAs (1):
gga-miR-1593

microRNA set: CCAUCUG
